Inositol phosphate metabolism
Mus musculus, miEAA, KEGG mature

microRNAs (126):
mmu-let-7b-5p mmu-miR-105 mmu-miR-1195 mmu-miR-124-3p mmu-miR-1264-3p mmu-miR-129-5p mmu-miR-130a-3p mmu-miR-130b-3p mmu-miR-136-5p mmu-miR-139-5p mmu-miR-141-3p mmu-miR-144-3p mmu-miR-148a-3p mmu-miR-149-5p mmu-miR-150-5p mmu-miR-152-3p mmu-miR-155-5p mmu-miR-15a-5p mmu-miR-17-5p mmu-miR-181a-5p mmu-miR-181b-5p mmu-miR-181c-5p mmu-miR-181d-5p mmu-miR-1896 mmu-miR-18a-5p
mmu-miR-190a-5p mmu-miR-1946a mmu-miR-1971 mmu-miR-1981-5p mmu-miR-19a-3p mmu-miR-19b-3p mmu-miR-1b-5p mmu-miR-200a-3p mmu-miR-205-5p mmu-miR-20a-5p mmu-miR-210-3p mmu-miR-212-5p mmu-miR-214-3p mmu-miR-216a-5p mmu-miR-217-5p mmu-miR-21a-5p mmu-miR-223-3p mmu-miR-23a-3p mmu-miR-23a-5p mmu-miR-23b-3p mmu-miR-24-3p mmu-miR-26a-5p mmu-miR-26b-5p mmu-miR-290a-3p mmu-miR-292a-3p
mmu-miR-297a-5p mmu-miR-297b-3p mmu-miR-301a-3p mmu-miR-301b-3p mmu-miR-3074-5p mmu-miR-3075-5p mmu-miR-3082-5p mmu-miR-3087-3p mmu-miR-3089-5p mmu-miR-3093-5p mmu-miR-3097-3p mmu-miR-30e-5p mmu-miR-3110-5p mmu-miR-324-3p mmu-miR-335-3p mmu-miR-338-3p mmu-miR-340-5p mmu-miR-344d-3p mmu-miR-344e-3p mmu-miR-3470b mmu-miR-3473a mmu-miR-34b-5p mmu-miR-362-5p mmu-miR-365-3p mmu-miR-369-3p
mmu-miR-374b-5p mmu-miR-376c-3p mmu-miR-3962 mmu-miR-410-3p mmu-miR-466a-3p mmu-miR-466b-3p mmu-miR-466c-3p mmu-miR-466d-3p mmu-miR-466d-5p mmu-miR-466e-3p mmu-miR-466f-3p mmu-miR-466f-5p mmu-miR-466h-5p mmu-miR-466i-5p mmu-miR-466j mmu-miR-466k mmu-miR-466l-3p mmu-miR-466l-5p mmu-miR-466m-5p mmu-miR-466p-3p mmu-miR-466q mmu-miR-467a-5p mmu-miR-467f mmu-miR-467g mmu-miR-486a-5p
mmu-miR-494-3p mmu-miR-499-5p mmu-miR-5101 mmu-miR-5125 mmu-miR-5127 mmu-miR-5135 mmu-miR-541-5p mmu-miR-568 mmu-miR-590-3p mmu-miR-665-3p mmu-miR-669c-3p mmu-miR-669m-5p mmu-miR-669n mmu-miR-673-3p mmu-miR-687 mmu-miR-691 mmu-miR-696 mmu-miR-706 mmu-miR-709 mmu-miR-717 mmu-miR-721 mmu-miR-758-3p mmu-miR-871-5p mmu-miR-875-3p mmu-miR-878-3p
mmu-miR-9-5p
